Organism: Schizosaccharomyces pombe
Source: PomBase single-locus phenotype annotations

Genes whose perturbation gives this phenotype (3):
- cig2 (G1/S-specific B-type cyclin Cig2): cig2+ (wild_type, Overexpression, Flow cytometry data) PMID:9034336
- pmp1 (dual-specificity MAP kinase phosphatase Pmp1): pmp1+ (wild_type, Overexpression, cell growth assay) PMID:12172965
- rum1 (CDK inhibitor Rum1): rum1delta (deletion, Flow cytometry data) PMID:9614176

Phenotype: abolished mitotic cell cycle arrest in response to pheromone
A cellular process phenotype in which mitotic cell cycle arrest in response to pheromone does not occur.
Identifier: FYPO:0000531
Synonyms: absent pheromone-induced mitotic cell cycle arrest; mitotic cell cycle arrest in response to pheromone abolished; pheromone-induced mitotic cell cycle arrest abolished
Parent terms: is a abnormal mitotic cell cycle arrest in response to pheromone
